# MP_ABNORMAL_LEYDIG_CELL_DIFFERENTIATION

Organism: Mus musculus
Source: MSigDB 2026.2.Mm, Mammalian Phenotype Ontology

atypical formation of or inability to produce the interstitial cells that are found adjacent to the seminiferous tubules in the testicle and produce testosterone in the presence of luteinizing hormone; in most mammals, normal Leydig cell (LC) development comprises two sequential but overlapping cell lineages known as the fetal and adult type LC populations, which display distinct functional characteristics reflected by different morphology, hormonal regulation, and steroidogenic output

Members (12):
- Arx (aristaless related homeobox)
- Hsd17b3 (hydroxysteroid (17-beta) dehydrogenase 3)
- Hhat (hedgehog acyltransferase)
- Lhb (luteinizing hormone beta)
- Prl3c1 (prolactin family 3, subfamily c, member 1)
- Lhcgr (luteinizing hormone/choriogonadotropin receptor)
- Nr0b1 (nuclear receptor subfamily 0, group B, member 1)
- Gata4 (GATA binding protein 4)
- Sirt1 (sirtuin 1)
- Ar (androgen receptor)
- Cdkn2c (cyclin dependent kinase inhibitor 2C)
- Fgf9 (fibroblast growth factor 9)

Exact source: MP:0013602
